Term: ICD10:E21
Species: Homo sapiens
Database: DISEASES (Jensen lab), knowledge channel; confidence from 1 to 5

Genes annotated directly (1):
- CDC73 (cell division cycle 73): confidence 5, MedlinePlus
